Organism: Xenopus laevis
Source: Alliance of Genome Resources disease annotations
Evidence codes: IEA electronic annotation

Associated genes (2):
- wfs1.L: implicated via orthology, IEA based on WFS1 (Hsa)
- wfs1.S: implicated via orthology, IEA based on WFS1 (Hsa)

Further genes annotated to more specific terms (2):
cisd2.L cisd2.S

Disease: Wolfram syndrome
A syndrome that is characterized by diabetes mellitus, optic atrophy, and deafness.
Identifier: DOID:10632
Synonyms: diabetes insipidus and mellitus with optic atrophy and deafness; diabetes insipidus, diabetes mellitus, optic atrophy, and deafness; DIDMOAD; DIDMOAD syndrome; DIDMOADUD; WFS
Parent terms: is a Deaf-Blind Disorders; is a Hereditary Optic Atrophies; is a diabetes insipidus; is a type 1 diabetes mellitus
Child terms with annotated genes: autosomal dominant Wolfram syndrome (2); Wolfram syndrome 1 (2); Wolfram syndrome 2 (2)
